ClinVar Gene-Phenotype Associations
Organism: Homo sapiens
Source: Harmonizome
SNP-phenotype associations curated by ClinVar users from various sources

BRWD3 (Mental retardation, X-linked 93)
HDAC8 (Cornelia de Lange syndrome 5)
PIGA (Multiple congenital anomalies-hypotonia-seizures syndrome 2)
STIL (Primary autosomal recessive microcephaly 7)
MATR3 (Myopathy, distal, 2)
AFG3L2 (Spastic ataxia 5, autosomal recessive)
VCAN (Wagner syndrome; Wagner disease is a rare hereditary vitreoretinopathy characterized by an anomaleous vitreous associated with myopia, cataract, chorioretinal atrophy, and peripheral tractional or rhegmatogenous retinal detachment. (Orphanet Rare Disease Ontology, Orphanet_898))
FTCD (Glutamate formiminotransferase deficiency)
DYNC2I1 (Short rib polydactyly syndrome 6)
MAP2K1 (Cardiofaciocutaneous syndrome 3)
SLC17A9 (Porokeratosis 8, disseminated superficial actinic type)
CTNNA3 (Arrhythmogenic right ventricular dysplasia, familial, 13)
LMX1B (Nail-patella syndrome; OMIM mapping confirmed by DO. [SN]. (Human Disease Ontology, DOID_9467))
NFIX (Marshall-Smith syndrome; A syndrome that is characterized by advanced bone age, failure to thrive, respiratory problems, dysmorphic facial features, and variable mental retardation. (Human Disease Ontology, DOID_0050858))
NAA10 (Lenz microphthalmia syndrome)
GABRG2 (Familial febrile seizures 8)
ADCY1 (Deafness, autosomal recessive 44)
IFNGR1 (Disseminated atypical mycobacterial infection)
ACTA1 (Myopathy, actin, congenital, with excess of thin myofilaments)
FANCM (Fanconi anemia, complementation group M)
STK4 (T-cell immunodeficiency, recurrent infections, and autoimmunity with or without cardiac malformations)
FLVCR2 (Proliferative vasculopathy and hydranencephaly-hydrocephaly syndrome)
DSC2 (Arrhythmogenic right ventricular dysplasia, familial, 11, with mild palmoplantar keratoderma and woolly hair)
TBC1D24 (Early infantile epileptic encephalopathy 16)
SLC19A2 (Megaloblastic anemia, thiamine-responsive, with diabetes mellitus and sensorineural deafness)
RET (Familial medullary thyroid carcinoma; OMIM mapping confirmed by DO. [SN]. (Human Disease Ontology, DOID_0050547))
GM2A, HEXA (Tay-Sachs disease; OMIM mapping confirmed by DO. [SN]. (Human Disease Ontology, DOID_3320))
CLDN16 (Primary hypomagnesemia)
TEK (Multiple Cutaneous and Mucosal Venous Malformations; An autosomal dominant disease that is characterized by multiple bluish cutaneous or mucosal venous lesions. (Human Disease Ontology, DOID_0050792))
COL2A1 (STICKLER SYNDROME, TYPE I, NONSYNDROMIC OCULAR)
